Pitt syndrome
Homo sapiens, Enrichr library Rare Diseases GeneRIF ARCHS4 Predictions

Set type: genes associated with a disease
Resource: https://www.ncbi.nlm.nih.gov/gene/about-generif

Genes (200):
AKAP11, ANK2, MEGF8, AK5, SNCB, CAMKK2, TUBB4A, MAP3K10, PPP2R2C, LONRF2, SCAMP5, BSN, ZNF365, TOM1L2, RCAN2, ATP2A2, PEX5L, HHATL, ABCA2, MYO5A, EPB41L1, GABRA1, PPFIA4, TMEM151B, MRAS,
BRSK1, CPLX1, ADAM11, ZHX3, RAB3A, HECTD4, ABLIM1, COBL, ATN1, PPP1R12B, ADCY5, CALM3, CHN1, RASGRF1, SLC12A5, MINK1, PSD3, MFN2, GNAO1, KLC2, SYP, PCDHGC5, SLC8A2, AGAP2, TBC1D9B,
NCS1, MTCL2, RHOBTB2, RYR2, DLGAP1, CLSTN3, VPS13D, RIMS3, PKD1, PDE4DIP, SYT7, NEBL, SLC41A1, HUWE1, PACSIN1, DLG4, SLC22A17, PPP3R1, RAP1GAP, TPCN1, CPLX2, MTURN, POPDC2, KCNJ4, ATP1B1,
ACO2, CDK18, TLN2, CDC42BPB, THRA, ADAM22, DYNC1H1, KCNJ9, KIF1A, LMTK3, ATP9A, LYNX1, HIPK2, SLC6A17, NAPB, CADM3, MAPRE3, PIP5K1C, DIRAS1, DNM1, UNC13A, LMTK2, KIF5A, PNMA8B, SPTAN1,
TEF, CAMTA2, FBXL16, CALM1, KCNC1, HTT, ZBTB47, MTSS2, YWHAH, SYNPO, KIF1C, MICAL3, SLC25A23, VSNL1, DNAJB2, HSPB7, TPPP, IDS, HCN2, GAS7, ATP2B3, NDRG2, SYT1, PREPL, ADGRB2,
NXPH3, MAP4, PALM2AKAP2, SYN2, LGI3, MAPK8IP2, NDRG4, SPTBN1, KCNIP2, PRKAR1B, SPTBN4, NFE2L1, SYNJ1, GABBR1, SPHKAP, TOLLIP, CTIF, FAIM2, ASPNAT, DOCK3, GABRD, OGDH, PSD, PHYHIP, RPH3A,
TAOK2, MAPK8IP3, TMOD2, PI4KA, NGEF, KCNA2, SYN1, DAB2IP, MYBPC3, ABR, NPTN, MCF2L, GABRA4, SBF1, ATP2B2, CAMK2A, MAP1A, CAMK2B, YWHAG, KCNC3, HPCAL4, STX1B, STXBP1, BCL2L2, SORT1,
PRKCE, ARHGAP35, SLC17A7, ACAP3, PLEKHM2, RP5-1187M17.10, SV2B, NCDN, DNAJC6, ATP6V0A1, SPTBN2, SORBS1, DLG2, SPRYD3, DIRAS2, ITPK1, CEP170B, SNAP91, PDXK, SLC1A2, SNPH, SNAP25, MPRIP, KCNS1, GRIN1
